# small protein activating enzyme activity (GO:0008641)

Organism: Caenorhabditis elegans
Source: WormEnrichr library GO Molecular Function GeneRIF Predicted zscore
Set type: genes predicted for the term from their co-expression with genes already linked to it

Genes (200):
xpo-1, par-4, ztf-20, pod-1, pqn-87, slmp-1, fnip-2, Y48G1C.8, dhc-1, cmtr-1, cyld-1, cbp-1, C01F1.6, F45F2.10, zyg-9, xpd-1, dgk-4, dcaf-1, efa-6, npp-7, unc-40, pdzd-8, Y57A10A.31, atx-2, rrf-3,
chc-1, fzr-1, scpr-1, atm-1, M04F3.5, par-3, apc-17, athp-1, gpa-16, nmy-2, gls-1, eel-1, H05L14.2, icp-1, vps-15, zfr-1, hex-3, ubr-5, R06F6.8, C32D5.10, gap-3, F41H10.3, pqn-20, sur-2, bltp-2,
pcf-11, trr-1, fcho-1, hcp-1, wve-1, lem-2, T11G6.5, sas-1, egrh-3, dog-1, Y59A8B.21, Y54G11A.1, mrp-7, rbm-26, hrpu-1, npp-3, F26F2.7, Y50D7A.8, mel-28, maco-1, C10G11.6, F13B12.6, vbh-1, ZK688.5, znfx-1,
Y71G12B.13, sqv-5, set-16, cyh-1, npp-14, ani-1, tbc-20, mtm-10, Y56A3A.16, scc-3, psme-4, Y41D4B.4, npp-21, pole-1, dna-2, mask-1, csk-1, inpp-4B, vab-1, M01B12.4, kin-4, top-2, sumv-1, rbc-2, zyg-8,
H05C05.1, ced-3, unc-71, snf-6, mrck-1, xpc-1, W04A8.6, dock-11, cip-2A, msh-6, him-1, sam-10, rict-1, Y53F4B.9, mip-2, larp-1, gsox-1, sup-17, picd-1, arid-1, D1044.6, hpo-11, lin-13, pis-1, tftc-1,
taf-6.2, F53F8.5, let-711, cogc-1, nos-3, wnk-1, depd-5, F56C9.10, mut-7, lst-6, tat-3, npp-9, hrde-1, rle-1, ppm-1.D, ect-2, C50F2.2, rga-4, dhhc-8, T19B4.5, denn-4, let-526, scc-2, smc-4, magu-1,
cnk-1, gex-3, M106.2, cept-2, hum-2, T24B8.7, sep-1, Y92H12BR.7, smc-3, smc-6, taf-2, wee-1.3, bath-40, adpr-1, ssl-1, bris-1, npp-6, spk-1, angl-1, cul-3, Y65A5A.2, lin-36, tsct-2, gld-4, duo-1,
hecd-1, let-765, lat-1, snrp-200, ama-1, ptc-1, uba-2, Y55B1AR.2, usp-48, nefr-1, ubxn-3, prp-8, Y50D4C.5, sel-5, tmem-131, rike-1, B0511.12, ints-1, set-9, M03C11.3, pqn-59, nhl-2, luc-7L3, pad-1, attf-3
